microRNA set: clathrin-coated endocytic vesicle (GO:0045334)
Species: Homo sapiens
Database: miEAA, GO Annotations indirect mature

microRNAs (280):
hsa-let-7b-5p, hsa-let-7e-5p, hsa-miR-1-3p, hsa-miR-103a-3p, hsa-miR-106b-5p, hsa-miR-1184, hsa-miR-1205, hsa-miR-1226-3p, hsa-miR-1229-3p, hsa-miR-122b-5p, hsa-miR-1236-3p, hsa-miR-124-3p, hsa-miR-1249-5p, hsa-miR-1252-5p, hsa-miR-1264, hsa-miR-1273h-3p, hsa-miR-1275, hsa-miR-1277-5p, hsa-miR-128-1-5p, hsa-miR-128-2-5p, hsa-miR-130a-3p, hsa-miR-130b-3p, hsa-miR-1321, hsa-miR-133a-3p, hsa-miR-140-3p,
hsa-miR-140-5p, hsa-miR-142-3p, hsa-miR-143-3p, hsa-miR-145-5p, hsa-miR-1468-3p, hsa-miR-146a-5p, hsa-miR-146b-5p, hsa-miR-147a, hsa-miR-149-3p, hsa-miR-155-3p, hsa-miR-155-5p, hsa-miR-15a-5p, hsa-miR-15b-5p, hsa-miR-16-5p, hsa-miR-17-3p, hsa-miR-17-5p, hsa-miR-181b-2-3p, hsa-miR-181b-3p, hsa-miR-186-5p, hsa-miR-188-5p, hsa-miR-190a-3p, hsa-miR-192-5p, hsa-miR-193b-3p, hsa-miR-195-3p, hsa-miR-195-5p,
hsa-miR-197-3p, hsa-miR-199a-5p, hsa-miR-19a-3p, hsa-miR-19b-3p, hsa-miR-205-5p, hsa-miR-20a-5p, hsa-miR-20b-5p, hsa-miR-214-3p, hsa-miR-215-5p, hsa-miR-216a-5p, hsa-miR-217-5p, hsa-miR-218-5p, hsa-miR-22-3p, hsa-miR-221-3p, hsa-miR-224-5p, hsa-miR-23b-3p, hsa-miR-25-3p, hsa-miR-26b-5p, hsa-miR-301a-3p, hsa-miR-301b-3p, hsa-miR-30a-5p, hsa-miR-30b-5p, hsa-miR-30c-5p, hsa-miR-30d-5p, hsa-miR-30e-5p,
hsa-miR-31-5p, hsa-miR-3121-3p, hsa-miR-3150b-3p, hsa-miR-3158-5p, hsa-miR-3159, hsa-miR-3163, hsa-miR-3176, hsa-miR-3184-5p, hsa-miR-3187-3p, hsa-miR-3190-5p, hsa-miR-32-5p, hsa-miR-320a-3p, hsa-miR-324-3p, hsa-miR-329-3p, hsa-miR-330-3p, hsa-miR-331-3p, hsa-miR-335-5p, hsa-miR-33a-3p, hsa-miR-34a-5p, hsa-miR-3619-5p, hsa-miR-362-3p, hsa-miR-363-3p, hsa-miR-3663-5p, hsa-miR-3665, hsa-miR-3666,
hsa-miR-367-3p, hsa-miR-3678-3p, hsa-miR-3688-5p, hsa-miR-3692-3p, hsa-miR-376a-5p, hsa-miR-377-3p, hsa-miR-381-3p, hsa-miR-382-3p, hsa-miR-382-5p, hsa-miR-3911, hsa-miR-3922-3p, hsa-miR-3924, hsa-miR-3934-5p, hsa-miR-423-3p, hsa-miR-423-5p, hsa-miR-424-5p, hsa-miR-4255, hsa-miR-4281, hsa-miR-4295, hsa-miR-4325, hsa-miR-4326, hsa-miR-4418, hsa-miR-4420, hsa-miR-4435, hsa-miR-4447,
hsa-miR-4472, hsa-miR-4473, hsa-miR-4503, hsa-miR-4510, hsa-miR-4524a-5p, hsa-miR-4524b-5p, hsa-miR-4525, hsa-miR-4529-5p, hsa-miR-4533, hsa-miR-454-3p, hsa-miR-4651, hsa-miR-4662a-3p, hsa-miR-4665-5p, hsa-miR-4671-3p, hsa-miR-4690-5p, hsa-miR-4701-5p, hsa-miR-4716-5p, hsa-miR-4719, hsa-miR-4722-5p, hsa-miR-4723-5p, hsa-miR-4728-5p, hsa-miR-4731-3p, hsa-miR-4739, hsa-miR-4747-5p, hsa-miR-4755-3p,
hsa-miR-4756-5p, hsa-miR-4760-3p, hsa-miR-4779, hsa-miR-4780, hsa-miR-4781-3p, hsa-miR-4784, hsa-miR-4801, hsa-miR-484, hsa-miR-485-3p, hsa-miR-487a-3p, hsa-miR-497-5p, hsa-miR-5007-3p, hsa-miR-5010-5p, hsa-miR-5011-5p, hsa-miR-503-5p, hsa-miR-509-3-5p, hsa-miR-509-5p, hsa-miR-510-3p, hsa-miR-513c-5p, hsa-miR-514b-5p, hsa-miR-5196-5p, hsa-miR-519d-3p, hsa-miR-520d-5p, hsa-miR-524-5p, hsa-miR-532-3p,
hsa-miR-539-3p, hsa-miR-541-3p, hsa-miR-543, hsa-miR-544a, hsa-miR-548ac, hsa-miR-548ae-3p, hsa-miR-548ah-3p, hsa-miR-548aj-3p, hsa-miR-548aj-5p, hsa-miR-548am-3p, hsa-miR-548aq-3p, hsa-miR-548aw, hsa-miR-548bb-3p, hsa-miR-548c-3p, hsa-miR-548d-3p, hsa-miR-548f-5p, hsa-miR-548g-5p, hsa-miR-548h-3p, hsa-miR-548j-3p, hsa-miR-548s, hsa-miR-548x-3p, hsa-miR-548x-5p, hsa-miR-548z, hsa-miR-5587-5p, hsa-miR-5681a,
hsa-miR-5698, hsa-miR-574-3p, hsa-miR-588, hsa-miR-6072, hsa-miR-6073, hsa-miR-608, hsa-miR-6089, hsa-miR-6090, hsa-miR-6127, hsa-miR-6129, hsa-miR-6130, hsa-miR-6131, hsa-miR-6133, hsa-miR-615-3p, hsa-miR-6165, hsa-miR-623, hsa-miR-625-5p, hsa-miR-644a, hsa-miR-646, hsa-miR-6504-3p, hsa-miR-651-3p, hsa-miR-6511b-5p, hsa-miR-653-3p, hsa-miR-654-5p, hsa-miR-656-5p,
hsa-miR-657, hsa-miR-665, hsa-miR-6748-5p, hsa-miR-6750-5p, hsa-miR-6756-5p, hsa-miR-6758-3p, hsa-miR-6766-5p, hsa-miR-6769a-5p, hsa-miR-6769b-5p, hsa-miR-6780a-3p, hsa-miR-6780b-3p, hsa-miR-6781-5p, hsa-miR-6782-5p, hsa-miR-6784-5p, hsa-miR-6785-5p, hsa-miR-6797-5p, hsa-miR-6807-3p, hsa-miR-6807-5p, hsa-miR-6809-5p, hsa-miR-6811-5p, hsa-miR-6815-5p, hsa-miR-6822-5p, hsa-miR-6825-5p, hsa-miR-6835-3p, hsa-miR-6837-3p,
hsa-miR-6838-5p, hsa-miR-6843-3p, hsa-miR-6848-3p, hsa-miR-6865-5p, hsa-miR-6866-3p, hsa-miR-6869-5p, hsa-miR-6870-5p, hsa-miR-6881-3p, hsa-miR-6883-5p, hsa-miR-6891-3p, hsa-miR-7106-5p, hsa-miR-7111-3p, hsa-miR-7111-5p, hsa-miR-7153-3p, hsa-miR-744-5p, hsa-miR-760, hsa-miR-761, hsa-miR-765, hsa-miR-7703, hsa-miR-7852-3p, hsa-miR-877-3p, hsa-miR-889-3p, hsa-miR-92a-2-5p, hsa-miR-92a-3p, hsa-miR-92b-3p,
hsa-miR-93-5p, hsa-miR-96-5p, hsa-miR-98-5p, hsa-miR-99a-3p, hsa-miR-99a-5p
